GO term: uracil transmembrane transporter activity
Species: Candida albicans SC5314
Database: Gene Ontology annotations
Description: Enables the transfer of uracil, 2,4-dioxopyrimidine, from one side of a membrane to the other.
Identifier: GO:0015210
Parent terms: is a pyrimidine nucleobase transmembrane transporter activity
Aspect: molecular function
Evidence codes: IEA electronic annotation

Genes annotated directly (2):
- DAL4 (allantoin permease): enables, IEA
- FUR4 (uracil permease): enables, IEA
